# mitotic metaphase chromosome alignment

Organism: Arabidopsis thaliana
Source: Gene Ontology annotations
Aspect: biological process
Evidence codes: IBA biological aspect of ancestor

A chromosome localization process whereby chromosomes are positioned in a specific order and orientation at the metaphase plate (spindle equator), during mitotic chromosome segregation. This alignment ensures that each daughter cell will receive the correct number of chromosomes during cell division.

Genes annotated directly: involved in, IBA (14):
AT3G27360 AT4G40040 AT5G10390 AT1G13370 MGH3 AT1G09200 AT4G40030 AT5G10400 AT1G75600 AT5G65360 HTR12 HTR11 AT5G10980 AT5G12910

Further genes annotated to more specific terms (4):
- AT1G61000 (kinetochore protein)
- AT3G60660 (spindle/kinetochore-associated-like protein)
- CENP-C (centromere protein C)
- MAD1 (mitotic checkpoint family protein)

Identifier: GO:0007080
Parent terms: is a metaphase chromosome alignment; is a mitotic cell cycle process; part of mitotic sister chromatid segregation
Child terms with annotated genes: attachment of mitotic spindle microtubules to kinetochore (4)
